Organism: Mus musculus
Source: Gene Ontology annotations
Aspect: molecular function
Evidence codes: IEA electronic annotation; ISO sequence orthology; ISS sequence or structural similarity

Genes annotated directly (2):
- Blm (Bloom syndrome, RecQ like helicase): enables, ISS; ISO
- Wrn (Werner syndrome RecQ like helicase): enables, IEA; ISO

GO term: forked DNA-dependent helicase activity
Unwinding a DNA helix containing forked DNA, driven by ATP hydrolysis.
Identifier: GO:0061749
Parent terms: is a DNA helicase activity
